GO term: neural crest cell migration involved in autonomic nervous system development
Species: Gallus gallus
Database: Gene Ontology annotations
Description: Any neural crest cell migration that is involved in autonomic nervous system development.
Identifier: GO:1901166
Parent terms: is a neural crest cell migration; part of autonomic nervous system development
Aspect: biological process
Evidence codes: IBA biological aspect of ancestor; IEA electronic annotation

Genes annotated directly (5):
- FN1 (fibronectin 1): involved in, IEA
- NRP2 (neuropilin 2): involved in, IEA
- PHOX2B (paired like homeobox 2b): involved in, IEA
- SEMA3A (semaphorin 3A): involved in, IBA
- SEMA3F (semaphorin 3F): involved in, IBA
